Organism: Homo sapiens
Source: miEAA, miRTarBase mature

microRNAs (1):
hsa-miR-335-5p

microRNA set: AMHR2
